GO term: peptide binding
Species: Xenopus laevis
Database: Gene Ontology annotations
Description: Binding to a peptide, an organic compound comprising two or more amino acids linked by peptide bonds.
Identifier: GO:0042277
Parent terms: is a binding
Child terms with annotated genes: amyloid-beta binding (3)
Aspect: molecular function
Evidence codes: ISS sequence or structural similarity

Genes annotated directly (2):
- crip1.L (cysteine-rich protein 1 (intestinal) L homeolog): enables, ISS
- crip1.S (cysteine-rich protein 1 (intestinal) S homeolog): enables, ISS

Further genes annotated to more specific terms (3):
apbb1.L apbb2.L apbb2.S
